microRNA set: UCACAUU
Species: Sus scrofa
Database: miEAA, miRBase Seed family mature

microRNAs (2):
- ssc-miR-23a
- ssc-miR-23b
